Organism: Homo sapiens
Source: Enrichr library Rare Diseases GeneRIF Gene Lists
Set type: genes associated with a disease
Resource: https://www.ncbi.nlm.nih.gov/gene/about-generif

Genes (158):
ABCB1 ABCC3 ACKR3 AKT1 AURKA AURKB BCL2 BIRC5 BMP2 CCN1 CCN2 CCND1 CD274 CD44 CD99 CDK4 CDKN1A CDKN1B CDKN2A CHEK1 CTLA4 CTNNB1 CXCL12 CXCL8 CXCR4
E2F1 E2F3 ERBB2 ERCC1 ERCC2 ERCC5 EWSR1 EZH2 EZR FAS FASN FGF2 FGFR1 FGFR3 FLI1 FOS FOXM1 FOXO1 GDF2 GLI2 GSK3B GSTP1 HIF1A HK2 HMGB1
HMGN5 IDH1 IDH2 IGF1 IGF1R IL1B IL6 ITGAV ITGB1 KCNH1 KLF4 KLRK1 KRAS MALAT1 MAPK1 MAPK7 MDM2 MEG3 MET MIR1-1 MIR100 MIR107 MIR124-1 MIR126 MIR132
MIR133B MIR138-1 MIR140 MIR142 MIR143 MIR144 MIR145 MIR148A MIR155 MIR15A MIR183 MIR195 MIR199A1 MIR200C MIR203A MIR206 MIR21 MIR210 MIR214 MIR22 MIR221 MIR25 MIR27A MIR29A MIR29B1
MIR30A MIR34A MIR34C MIR451A MIR497 MIR664A MIR9-1 MIRLET7A1 MMP2 MMP3 MMP9 MTDH MTOR MYC NFE2L2 NFKB1 NKX2-2 PARP1 PHLDA2 PIK3CA POSTN PRKDC PTEN PTGS2 PTK2
RB1 RELA ROCK1 RUNX2 S100A4 SATB2 SIRT1 SMAD1 SNAI1 SOST SOX2 SOX4 SOX9 SRC STAG2 STAT3 STEAP1 TGFA TGFB1 TNFSF10 TP53 TP63 TP73 TUG1 TWIST1
VCP VEGFA WNT5A WT1 WWOX YAP1 YBX1 ZEB1

Set: Osteosarcoma
